# SPDEF (SAM pointed domain containing ETS transcription factor)

Organism: Homo sapiens
Source: ChEA3 tissue library, lymphatic
Content: genes co-expressed with the factor in samples of this tissue

Co-expressed genes (300):
C1orf116 MAGEA2B KLK4 CLDN8 RP11-599B13.9 RP11-726G23.12 ABCC4 AMD1 SORD KLK3 MBOAT2 AC018865.11 ACACA KLK2 ABHD2 UGT2B28 TRIM49D1 HES6 NKX3-1 TMPRSS2 RP11-140C18.2 TRIM53BP LIMCH1 PGBD4P8 TRIM49D2
NCAPD3 DHCR24 RP11-15B17.2 ACSL3 ARHGAP42P1 CYP4F27P RPL12P20 OR8G3 KB-1562D12.3 ENDOD1 RP11-700F16.2 UGT2B24P TMEM125 KLKP1 TRIM53AP ELOVL7 ATG12P2 RP11-1315F8.2 RNF225 CLDN12 CARTPT SLC45A3 ARFGEF3 SP9 CLGN
ODC1 MPC2 AC067940.1 FOXD4 SYCE3 USP24P1 CREB3L4 GAGE13 CXADRP2 RP11-566K19.8 CYP4F30P COX7B2 ZNF812P PLPP6 LAMA3 SMS C9orf152 PEX10 MTND3P2 MIA3 CH17-38B12.4 PGM3 RP11-566K19.11 OR8F1P DNASE2B
KLF2P3 STYXL2 OR8B1P GTF2IP3 GNMT STK39 GPR158 RAB6D COX6CP15 OR52E7P OR52E4 ARHGAP42P2 MAGEA12 KRT8 RP11-525G12.1 STX19 RHOU MAOA FADS2 ZG16B TRGJP RAB6C-AS1 PHF2P2 POTEI RP11-346C16.6
IGHV1OR15-6 RP11-137L10.5 RP11-341B24.3 RP11-20I6.1 DBI CENPN OR52Q1P MAPK6 SHROOM3 ZNF519P2 GAGE12F GAGE12G RP11-32B5.2 RDH11 HERC3 ECI2 GAGE12H RP1-207H1.2 POTEB GTF2IP6 MAGEA3 AMACR POTEE PLA2G4F RP11-142C4.4
DEGS1 CSAG1 VCY VCY1B APPBP2 CALR4P CLDN7 RP11-26J3.4 HOMER2 OTUD7B USP54 RP11-1084J3.3 MNMIP1 RP11-419C19.1 CTD-2265D6.2 OR8B4 OR8D1 MESP1 CHRNA2 BBS4 FAR2P4 EGF UGT2B25P HMGN1P12 OR10D3
RP11-34H11.6 AC133551.1 TP53TG3F FOXD4L5 AMELX RP11-285M22.2 SETD7 CTA-444M12.3 MAGEC2 WSB2 STEAP1 RP11-533K9.3 DBT JPT2 AC124312.1 TRIM36 GLYATL1P4 MAGEA6 RP11-163O19.10 RP11-498E11.2 CYP2C19 AC018865.5 WI2-2118C23.2 CDRT15P10 MYO6
KLK15 TRGJ1 TRGJ2 OR8C1P AC009237.2 SACK1A GRHL2 UAP1 CSAG4 RAB4A AHCYP8 POTEF AC142525.1 TAFA4 FECH CYP4F62P OR8D2 RWDD2A SNX18P2 EPB41L4B NF1P2 KCNN2 MAP9 GS1-594A7.5 SAR1B
TMEFF2 RAB6C NDRG1 RP1-206D15.5 PATE3 IL1RAPL1 RP11-400G3.3 SCD RP11-393N4.1 RLN1 FOXA1 RP11-812E19.5 MSMB AMTN HMGCR MAGEA2 OR8X1P MTMR9 RP11-299A16.1 GLYATL1 PKP3 CARS1P2 AP1M2 IDH1 NBEAP1
SLC9A2 RP11-241F15.10 OR8G5 RP11-536C10.20 CYB5A NEDD4L RP11-419C19.3 TMEM52 PLPP5 GLYATL1P2 BX072566.1 FSHB RP11-191L9.5 PGAM1P4 CMTM4 PRKAA1 FASN TCAF1 OR7E96P FAAH COX7A2P1 RP11-476J6.1 MTND2P11 MEAF6 SORD2P
BDP1 SLC35F2 PFKFB2 CDS1 ZNF519P3 RP11-56P9.5 ACAD8 RP11-497H16.8 TP53TG3B RP11-536C10.13 CANT1 BNIP3P39 RP11-49I11.3 OR52E6 AC073869.2 OR13K1P OR8B9P CSPG5 BCAP29 RP11-268G12.2 OR8G7P MTND5P20 KRT18 CNDP2 DHRS7
NAT1 RP11-928F19.3 NUDT12 RP11-1J11.1 PALS1 HTR2C TPD52 ALDH6A1 PLA2G12A OR13H1 RP11-744O11.2 FAR2P1 MTND1P34 PPP1CB GSR ZNG1A SYT4 MTND4P10 PAK1IP1 KB-1562D12.2 GRK1 MRPS35 IMPDH1P6 RP11-548K12.3 GAGE1
